# Elevated brain polyol compounds by MRS

Organism: Homo sapiens
Source: Human Phenotype Ontology gene annotations

An increase in the level of polyol compounds in the brain identified by magnetic resonance spectroscopy (MRS).

Genes with this phenotype in their diseases (1):
- RPIA (ribose 5-phosphate isomerase A): ribose-5-P isomerase deficiency (OMIM:608611)

Identifier: HP:0034894
Parent terms: is a Abnormal metabolic brain imaging by MRS
